Organism: Mus musculus
Source: Alliance of Genome Resources disease annotations
Evidence codes: IEA electronic annotation

Associated genes (4):
- Cryaa (crystallin, alpha A): implicated via orthology, IEA based on Hsp67Bc (Dme)
- Cryab (crystallin, alpha B): implicated via orthology, IEA based on Hsp67Bc (Dme)
- Hspb2 (heat shock protein family B (small) member 2): implicated via orthology, IEA based on Hsp67Bc (Dme)
- Hspb8 (heat shock protein family B (small) member 8): implicated via orthology, IEA based on HSPB8 (Hsa)

Disease: Charcot-Marie-Tooth disease axonal type 2L
A Charcot-Marie-Tooth disease type 2 that has material basis in mutation in the HSPB8 gene.
Identifier: DOID:0110174
Synonyms: autosomal dominant Charcot-Marie-Tooth disease type 2L; axonal Charcot-Marie-Tooth disease, autosomal dominant, type 2L; axonal Charcot-Marie-Tooth neuropathy, type 2L; Charcot-Marie-Tooth disease, type 2L; CMT2L
Parent terms: is a Charcot-Marie-Tooth disease type 2; is a autosomal dominant disease
